Organism: Mus musculus
Source: Alliance of Genome Resources curated wild-type expression
Aspect: anatomical structure

Genes expressed here (19):
- Acta2 (actin alpha 2, smooth muscle, aorta): (TS21, immunohistochemistry) PMID:18028902; (TS20, immunohistochemistry) PMID:18028902
- Adgrl4 (adhesion G protein-coupled receptor L4): (TS28, knock-in reporter) PMID:28806758
- Angpt2 (angiopoietin 2): (TS24, immunohistochemistry) PMID:18836739
- Cd200 (CD200 molecule): (TS28, immunohistochemistry) PMID:37649114
- Cxcl12 (C-X-C motif chemokine ligand 12): (TS27, immunohistochemistry) PMID:19462459; (TS28, immunohistochemistry) PMID:19462459
- Cyp2c29 (cytochrome P450, family 2, subfamily c, polypeptide 29): (TS28, immunohistochemistry) PMID:35748067
- Dmd (dystrophin, muscular dystrophy): (TS22, knock-in reporter) PMID:9626497
- Flt1 (FMS-like tyrosine kinase 1): (TS21, knock-in reporter) PMID:8875071; (TS23, knock-in reporter) PMID:8875071
- Fn1 (fibronectin 1): (TS20, immunohistochemistry) PMID:8937746
- Gtf2ird1 (general transcription factor II I repeat domain-containing 1): (TS28, knock-in reporter) PMID:17239664; (TS21, knock-in reporter) PMID:17239664; 1 more
- Jarid2 (jumonji and AT-rich interaction domain containing 2): (TS22, knock-in reporter) PMID:12915229; (TS24, knock-in reporter) PMID:12915229
- Kdr (kinase insert domain protein receptor): (TS22, immunohistochemistry) PMID:36810619; (TS20, RNA in situ) PMID:8356051
- Pald1 (phosphatase domain containing, paladin 1): (TS28, knock-in reporter) PMID:22354871
- Pecam1 (platelet/endothelial cell adhesion molecule 1): (TS20, immunohistochemistry) PMID:21282641; (TS22, immunohistochemistry) PMID:36810619; 1 more
- Reln (reelin): (TS28, RNA in situ) PMID:9337136; (TS24, RNA in situ) PMID:9337136
- Rxra (retinoid X receptor alpha): (TS21, immunohistochemistry) PMID:18028902; (TS20, immunohistochemistry) PMID:18028902
- Sco1 (SCO1 cytochrome c oxidase assembly protein): (TS28, immunohistochemistry) PMID:20864674
- Tead2 (TEA domain family member 2): (TS24, RNA in situ) PMID:8702974
- Vwf (Von Willebrand factor): (TS22, immunohistochemistry) PMID:37185919

Further genes annotated to more specific terms (1):
Pdlim7

Structure: liver vascular element
Identifier: EMAPA:35501
Parent terms: is a vascular element; part of liver vasculature
Child terms with annotated genes: hepatic venous plexus (1)
